Organism: Caenorhabditis elegans
Source: ChIP-Atlas target genes
Method: ChIP-seq peaks within 1 kb of the transcription start site, averaged over public experiments; at most 1,000 genes are listed

Genes ranked by mean peak score (1000):
C55C3.8, cdc-48.1, C06A1.6, rpl-35, frm-5.2, rpl-3, rpl-18A, cyc-2.1, Y17G9B.5, ska-3, rps-12, tasp-1, rnf-113, K01G5.10, rpl-15, K11H12.8, K11H12.1, rps-20, ekl-4, C26H9A.3, mog-4, iff-2, F54C9.14, puf-9, atat-2,
ZK1248.17, H41C03.3, rpl-11.2, eelo-2, egg-5, rps-3A, ifet-1, spcs-3, K12H4.5, K12H4.3, Y80D4G.2, ins-39, rps-19, hsr-9, set-21, rpl-7A, his-37, C50F4.6, sec-61.G, F32D8.13, T27A8.7, cox-5A, cox-6B, nduc-2, Y71H2AM.20,
tra-3, dld-1, nspg-9, Y62E10A.3, hsp-90, C47E8.4, C47E8.11, tomm-20, Y57G11C.8, set-16, drr-2, rpl-12, lin-54, mig-5, cct-1, W09C5.12, cept-2, F32D8.7, tag-340, nhl-2, trf-2, F39E9.14, eef-2, clsp-1, clec-9,
eef-1G, ctf-4, vig-1, rps-15A, polh-1, serp-1.1, F17E5.2, snr-4, rfc-4, eef-1A.1, F36A2.7, Y105C5A.1272, Y105C5A.1268, ndk-1, cert-1, rps-15, F36A2.9, egl-5, rps-23, dpm-3, cbp-1, fust-1, fbxb-58, icd-2, ntl-11,
rps-28, Y41D4B.4, B0511.11, wwp-1, Y39B6A.43, rpl-22, ify-1, pqn-51, K11D12.14, aipl-1, mcrs-1, atp-1, rpl-37A, bop-1, rpl-28, mrpl-49, lig-4, akap-17A, clk-2, C07H6.2, ins-13, malt-1, ceh-38, rps-24, vps-32.1,
icd-1, C56C10.7, epg-9, gpap-1, scpr-1, bag-1, gmps-1, cap-2, sre-47, ttc-7, ddp-1, rps-16, mut-15, fib-1, ahsa-1, C01G10.7, lgg-2, K08F11.1, rab-18, par-2, kbp-4, eif-3.C, plrg-1, hat-1, M03C11.3,
F07H5.13, T26A8.4, pdtf-1, tba-2, C47B2.2, cmtr-1, sec-15, C28G1.2, wapl-1, htz-1, wip-1, larp-1, rpn-3, hsp-110, mrps-7, Y57G11C.3, T07F10.3, R04F11.5, R04F11.2, mtm-3, F48A11.4, C34C12.8, mfsd-13.1, imb-1, F53C11.5,
vps-39, K08D8.6, K08D8.1, hmgs-1, F25B4.4, rbm-25, W04D2.4, T28H10.1, top-2, npp-3, eel-1, rpb-11, cct-8, Y55F3AR.2, W01G7.4, fbxa-90, efl-1, mdt-19, apb-1, mif-4, ipla-6, sco-1, C01F1.6, Y59A8B.24, cyn-3,
tag-65, ccz-1, scyl-1, egas-1, chd-7, nra-2, lin-53, spc-1, ZC506.1, F59A6.11, T24E12.13, mans-3, fdx-2, ntl-2.1, Y73B6BL.29, ndab-2, epg-7, tim-1, Y75B8A.23, dpy-23, rps-4, glit-1, dnj-14, Y43B11AR.3, rsp-4,
ndx-6, gcy-33, cpr-9, F08G2.5, agt-2, F09E5.3, zfp-3, zfyv-19, enee-1, scpl-3, mek-5, C37A2.8, mig-38, bet-2, F40F11.3, rpl-6, elk-2, uggt-1, F02C12.3, rps-10, pfd-1, F01G4.6, ztf-7, rpa-2, ash-2,
nosr-1, rsp-2, rsp-1, dnsn-1, C24H12.4, hex-3, fbxb-85, eif-3.B, tmie-1, Y57G11C.22, rml-4, epn-1, trap-3, sec-61.B, slrp-1, vha-8, C17H12.2, nasp-2, C50B6.3, tba-1, dnj-9, cox-5B, klp-6, Y73F8A.26, lin-9,
prp-8, bath-42, T28B8.1, prp-19, emb-1, K10D2.5, lam-1, W03F8.4, pkhm-2, spas-1, cnk-1, tre-1, let-70, klc-1, dad-1, atg-7, spk-1, rheb-1, C06B3.7, C06B3.6, B0464.9, rpl-35A, rbd-1, farl-11, T23F6.3,
wrt-5, pcn-1, trap-2, ile-2, egl-30, C53H9.4, sdha-1, simr-1, C06A5.3, rbc-2, ndua-8, Y54F10AM.15, eef-1A.2, cdk-7, hsp-3, C15H9.5, sqd-1, rme-4, F44E7.4, attf-2, F09G2.2, unc-112, taf-12, akt-2, C27C12.4,
C27C12.1, tmem-39, cye-1, seip-1, rpb-3, pas-4, fbxa-75, vps-60, sucl-1, F41E6.15, T24D8.6, sms-2, M02F4.2, pqn-92, miz-1, cup-14, ndub-8, sec-24.1, Y53G8AM.8, C04A11.5, rsp-6, C33H5.13, rab-7, mex-1, W03C9.5,
C14A11.9, pir-2, lin-7, Y54G11A.9, Y54G11A.17, elof-1, swp-1, rpl-23, rpl-31, sac-2, hsp-60, Y22D7AL.10, F46H5.2, hmg-1.2, W05H12.4, C01A2.1, R11.4, rpl-9, lpd-7, cpt-2, C08F8.9, rpl-5, col-38, txdc-9, popl-1,
mrps-17, asb-2, sor-3, mdt-1.2, wshc-2, B0284.3, hlh-11, Y57G11C.1130, nlp-4, F59C6.18, Y18D10A.4, supr-1, his-9, his-26, his-25, his-14, his-13, his-10, dnj-28, nrde-2, atad-3, hsp-1, pcaf-1, rpl-23A.2, C34B7.1,
ufd-3, mif-3, Y53C12A.6, F13G3.10, C05C10.5, sym-4, srpa-68, srh-16, tbc-14, T13C5.6, C14F11.7, unc-14, nhr-1, haf-9, hst-2, glr-6, clu-1, prp-40, his-74, tmem-107, rps-26, rpsa-1, rbg-3, F28C10.3, B0393.8,
evl-14, dcn-1, fbxl-2, rab-19, nipi-3, Y62E10A.23, Y62E10A.20, unc-76, mec-6, arr-1, Y94H6A.3, rps-27A, wee-1.3, Y53C12A.11, cyn-1, F02E9.5, mdt-26, czw-1, F20D12.12, hsp-12.3, F38E11.9, sec-3, klp-18, cogc-2, eef-1B.1,
drap-1, aco-2, mrpl-28, sup-35, ppm-1.A, Y48A6C.4, pqn-70, clc-23, nhr-49, cpsf-1, pdhk-2, jtr-1, Y77E11A.7, F13H8.2, vha-12, aakg-5, cav-2, micu-3, nhr-47, gex-3, dnj-19, Y57G11C.5, lin-59, C36E6.2, mrck-1,
tag-325, sdc-2, lin-23, wdr-46, haf-3, dnj-11, atp-3, F57A10.2, F38A5.2, F27C1.2, mrps-21, jmjd-1.2, his-68, his-67, alg-5, F29B9.11, clec-196, vps-25, T24B8.3, nucb-1, H05C05.2, rpl-36A, nuo-1, ipla-3, C09H10.4,
ahcy-1, phb-2, F13C5.2, zip-2, Y20F4.8, pqn-21, rpl-21, lin-49, C14B9.10, tub-2, Y71G12A.5, pde-12, npp-14, cel-1, set-25, urm-1, ubq-2, taf-11.3, frg-1, eat-16, ZK1010.2, F47D12.9, rab-14, rpl-13A, lias-1,
ppm-2, his-50, his-49, his-28, his-27, K06C4.1, F07B7.8, his-65, his-57, his-47, vha-14, snrp-40.1, imb-3, cebp-1, F08G12.3, rps-17, atx-2, ecps-1, C16D2.1, pabp-2, marc-3, vps-72, C17E4.11, zip-4, nol-58,
nfki-1, ift-43, fut-3, set-4, E01B7.2, C06H5.8, unc-108, his-32, his-31, C53C11.4, set-26, tsr-2, his-54, his-53, his-52, his-51, his-22, his-21, his-20, his-19, swsn-3, his-66, his-58, cyp-31A2, F53A2.9,
ucr-2.2, mpk-2, otub-2, lgg-1, vha-15, daf-14, chmp-7, ddx-17, aip-1, dnj-13, F54D5.9, rps-13, nfx-1, F40B5.2, ska-1, ZK1053.2, Y106G6H.16, pqn-59, Y105C5A.1, rcat-1, wbp-4, F56G4.6, ZC204.13, edc-4, vps-37,
lin-13, C07H6.9, jun-1, dhhc-3, snrp-3, crt-1, his-48, Y87G2A.18, Y87G2A.1, T04F8.2, swsn-6, perm-3, fipr-17, Y48A6B.3, rpl-4, atfs-1, B0041.8, mrpl-15, his-18, his-17, frpr-13, ruvb-2, mai-2, W02D3.4, W02D3.13,
T22D1.18, B0546.4, pph-4.1, nhr-142, lnkn-1, famh-136, Y75B8A.31, T02E1.2, F44E7.9, immt-1, sap-140, F09E5.8, ubql-1, pdi-3, imp-2, enpl-1, ima-2, cnnm-2, R04E5.9, arf-1, vps-22, dpy-30, C27F2.9, spr-2, npp-18,
H14E04.2, F10E9.7, F10E9.5, F10E9.4, met-1, cyl-1, C52E4.7, C43E11.12, C04C11.25, Y39B6A.5, srh-246, sel-10, rab-5, nmat-2, Y62H9A.7, aak-2, rpt-1, acs-2, Y71A12B.12, C18B12.4, K11D2.4, F35A5.8, wve-1, R06C1.4, arrd-19,
F35F10.1, syf-2, K04G7.1, maa-1, C18D11.3, rpl-41.2, rpl-41.1, gnrr-1, wdr-23, selt-1.1, hyls-1, hpo-9, his-6, his-5, ubc-7, ears-2, col-72, uncp-18, T16G1.9, T16G1.18, nra-3, atf-6, xbp-1, eif-3.E, B0511.17,
srz-32, mgrn-1, prel-3, C43G2.3, npl-4.1, nfya-1, lsd-1, usp-4, npl-4.2, eif-3.L, C14B9.3, smg-8, pkc-3, siah-1, fahd-1, ZK688.5, F56C9.10, C18B2.4, srt-28, nbet-1, Y59E9AL.36, C24B9.3, rbg-1, pqn-20, plp-2,
Y51B9A.5, F56H9.2, rplp-2.1, etfm-1, pafo-1, lin-25, C37C3.9, C37C3.2, C37C3.18, trap-1, unc-16, ubc-6, aka-1, ZK1098.12, rgs-8.2, nol-10, cec-5, nduf-2.2, dlc-1, pole-3, ogt-1, T27A3.8, his-62, his-61, ifbp-1,
gut-2, eea-1, Y71F9AR.2, zyg-1, ubc-12, sam-4, rbm-3.2, rbm-3.1, ddl-1, F59E12.17, hrpk-1, ced-5, ZK1290.5, F01D4.5, lin-46, T26G10.1, R186.8, R186.3, nol-56, unc-85, let-526, pola-1, Y47D3A.1, cfim-2, hel-1,
C26D10.4, ivns-1, F58D5.5, lin-66, glo-4, wts-1, ufd-2, hrpf-2, bli-6, T20F10.2, F57G12.1, R13A5.7, ftt-2, cap-1, D2024.5, D2024.4, C02B8.6, smu-1, C04A2.15, unc-58, srv-21, cgh-1, nfm-1, syx-5, Y75B12B.11,
F55A11.1, phm-2, Y41E3.1, fau-1, rpl-39, mes-2, allo-1, C26F1.3, F44E5.4, pcrg-1, nrde-4, hrpa-1, gldi-8, E04F6.6, gtbp-1, glt-3, K08F4.3, tif-1A, C09B7.2, ZC412.5, ZC412.10, sdz-19, jhdm-1, hsp-6, Y8A9A.2,
C37H5.5, ipla-2, lrpr-1, nhr-68, madd-3, H12C20.7, spe-15, K02C4.2, Y47H10A.4, umps-1, ife-2, Y43F8C.3, asp-19, sti-1, vha-1, sqv-3, C56A3.5, C56A3.4, swsn-7, rpn-9, cpf-2, cka-2, T06D8.9, T07A9.14, eor-2,
F38B7.3, F38B7.17, taf-3, rsl-24D1, praf-3, nap-1, twf-2, trm-1, ints-2, rgs-8.1, arp-11, rde-2, pfd-6, orc-5, mbk-1, cyb-1, cdc-6, acin-1, sec-16A.2, F53B2.8, fbxl-4, ucr-2.1, nmat-1, his-60, his-59,
ndc-80, cpr-3, col-2, F53A3.7, vdac-1, tos-1, R05G6.5, dbt-1, Y48C3A.20, C09H10.5, F33H2.8, F33H2.3, B0205.9, unc-40, npp-7, sop-2, mrpl-55, kin-19, unc-37, gpb-1, Y38E10A.24, Y38E10A.22, K10C3.4, F44E5.17, F17C11.4,
cts-1, Y54G11A.2, F21C10.10, klp-13, T13G4.4, rpl-37.1, rps-21, cls-2, R107.5, ZK154.4, K06H7.2, F40F4.7, Y97E10AR.1, pbs-1, K08D12.3, rme-1, npp-20, hxk-3, K02A6.3, C36B1.9, xnd-1, rpl-13, natc-1, madf-11, dnj-22,
wdr-37, F55G7.1, F16G10.6, ife-3, dhs-25, D1005.4, D1005.10, B0348.10, srx-115, dhhc-9, clec-223, pab-2, ceh-20, ppat-1, F55A11.6, lsm-6, rbr-2, myrf-2, oga-1, Y20F4.4, C18F10.7, sri-5, rsr-1, rpt-2, aps-1,
Y1A5A.1, C36E8.6, fkb-6, F31D4.2, rocf-1, pqn-71, fbxa-83, panl-2, srw-82, ttc-4, cdc-14, C17G10.13, C17G10.1, chst-1, C41C4.9, Y71H2AM.3, Y39G8B.2, sluh-7, T22C1.11, ife-4, dsh-2, crh-1, atg-16.1, kgb-1, T07A9.12,
nxf-1, C15H11.11, gmeb-1, eat-6, Y53G8AM.2, rfp-1, R05D3.8, spn-4, spe-39, ikke-1, R107.2, F25H9.7, ppcd-1, nos-3, lin-36, egl-4, din-1, Y53C12B.1, Y53F4B.9, Y53F4B.11, ekl-5, C03A3.2, sta-1, Y23H5B.3, ppm-1.G

Factor: nhr-6 (Nuclear hormone receptor family member nhr-6)
